Organism: Homo sapiens
Source: Enrichr library Orphanet Augmented 2021
Set type: genes associated with a disease
Resource: http://www.orphadata.org/

Genes (101):
- NAT8 (N-acetyltransferase 8 (putative))
- C8B (complement C8 beta chain)
- F11 (coagulation factor XI)
- AFM (afamin)
- HNF4G (hepatocyte nuclear factor 4 gamma)
- FGG (fibrinogen gamma chain)
- MTTP (microsomal triglyceride transfer protein)
- C8A (complement C8 alpha chain)
- ABCG8 (ATP binding cassette subfamily G member 8)
- SLC38A3 (solute carrier family 38 member 3)
- SLC2A2 (solute carrier family 2 member 2)
- UGT2B4 (UDP glucuronosyltransferase family 2 member B4)
- NPC1L1 (NPC1 like intracellular cholesterol transporter 1)
- APOA4 (apolipoprotein A4)
- CYP3A4 (cytochrome P450 family 3 subfamily A member 4)
- SHBG (sex hormone binding globulin)
- TMEM82 (transmembrane protein 82)
- GSTA1 (glutathione S-transferase alpha 1)
- CPB2 (carboxypeptidase B2)
- UNC93A (unc-93 homolog A)
- SLC17A1 (solute carrier family 17 member 1)
- SERPINA7 (serpin family A member 7)
- AMBP (alpha-1-microglobulin/bikunin precursor)
- HABP2 (hyaluronan binding protein 2)
- NR1I2 (nuclear receptor subfamily 1 group I member 2)
- TM6SF2 (transmembrane 6 superfamily member 2)
- C6 (complement C6)
- ADGRG7 (adhesion G protein-coupled receptor G7)
- GSTA2 (glutathione S-transferase alpha 2)
- PROX1 (prospero homeobox 1)
- GBA3 (glucosylceramidase beta 3 (gene/pseudogene))
- C2orf72 (chromosome 2 open reading frame 72)
- HAO2 (hydroxyacid oxidase 2)
- UGT2A3 (UDP glucuronosyltransferase family 2 member A3)
- OTC (ornithine transcarbamylase)
- SLC28A1 (solute carrier family 28 member 1)
- MBL2 (mannose binding lectin 2)
- SMLR1 (small leucine rich protein 1)
- OIT3 (oncoprotein induced transcript 3)
- ADH1A (alcohol dehydrogenase 1A (class I), alpha polypeptide)
- C3orf85 (chromosome 3 open reading frame 85)
- SERPINA5 (serpin family A member 5)
- APOC3 (apolipoprotein C3)
- GJB1 (gap junction protein beta 1)
- APOB (apolipoprotein B)
- KNG1 (kininogen 1)
- SLC17A2 (solute carrier family 17 member 2)
- UGT2B10 (UDP glucuronosyltransferase family 2 member B10)
- AFP (alpha fetoprotein)
- FGA (fibrinogen alpha chain)
- NAT2 (N-acetyltransferase 2)
- PRODH2 (proline dehydrogenase 2)
- SERPINA11 (serpin family A member 11)
- F13B (coagulation factor XIII B chain)
- HNF4A (hepatocyte nuclear factor 4 alpha)
- SAA4 (serum amyloid A4, constitutive)
- ALB (albumin)
- ENPP7 (ectonucleotide pyrophosphatase/phosphodiesterase 7)
- SERPINC1 (serpin family C member 1)
- AGXT2 (alanine--glyoxylate aminotransferase 2)
- ABCG5 (ATP binding cassette subfamily G member 5)
- GC (GC vitamin D binding protein)
- CREB3L3 (cAMP responsive element binding protein 3 like 3)
- TM4SF5 (transmembrane 4 L six family member 5)
- ALDOB (aldolase, fructose-bisphosphate B)
- ABCC6P1 (ATP binding cassette subfamily C member 6 pseudogene 1)
- MTND4P20 (MT-ND4 pseudogene 20)
- APOA1 (apolipoprotein A1)
- CYP2C19 (cytochrome P450 family 2 subfamily C member 19)
- UGT2B7 (UDP glucuronosyltransferase family 2 member B7)
- APOA5 (apolipoprotein A5)
- SERPINA4 (serpin family A member 4)
- SLC39A5 (solute carrier family 39 member 5)
- A1CF (APOBEC1 complementation factor)
- FGB (fibrinogen beta chain)
- FABP1 (fatty acid binding protein 1)
- F7 (coagulation factor VII)
- DDC (dopa decarboxylase)
- PAH (phenylalanine hydroxylase)
- MAT1A (methionine adenosyltransferase 1A)
- APOH (apolipoprotein H)
- UGT2B27P (UDP glucuronosyltransferase family 2 member B27, pseudogene)
- NR1H4 (nuclear receptor subfamily 1 group H member 4)
- PRAP1 (proline rich acidic protein 1)
- F2 (coagulation factor II, thrombin)
- AHSG (alpha 2-HS glycoprotein)
- PLA2G12B (phospholipase A2 group XIIB)
- TM4SF4 (transmembrane 4 L six family member 4)
- ACOT12 (acyl-CoA thioesterase 12)
- TTR (transthyretin)
- SLC30A10 (solute carrier family 30 member 10)
- AGT (angiotensinogen)
- NR0B2 (nuclear receptor subfamily 0 group B member 2)
- SLC22A7 (solute carrier family 22 member 7)
- CPN1 (carboxypeptidase N subunit 1)
- SLC17A4 (solute carrier family 17 member 4)
- PHYHIPL (phytanoyl-CoA 2-hydroxylase interacting protein like)
- ADH6 (alcohol dehydrogenase 6 (class V))
- PCK1 (phosphoenolpyruvate carboxykinase 1)
- SERPINA6 (serpin family A member 6)
- MOGAT2 (monoacylglycerol O-acyltransferase 2)

Set: Abetalipoproteinemia ORPHA:14
